Organism: Homo sapiens
Source: Gene Ontology annotations
Aspect: molecular function
Evidence codes: IBA biological aspect of ancestor; IDA direct assay; IEA electronic annotation; IGI genetic interaction; IMP mutant phenotype; TAS traceable author statement

Genes annotated directly (28):
- RAD51 (RAD51 recombinase): enables, IEA; IBA
- BPTF (bromodomain PHD finger transcription factor): contributes to, IDA PMID:14609955
- MSH6 (mutS homolog 6): enables, IDA PMID:16403449
- TOP2A (DNA topoisomerase II alpha): enables, IDA PMID:12079377
- MSH2 (mutS homolog 2): enables, IDA PMID:16403449
- DMC1 (DNA meiotic recombinase 1): enables, IDA PMID:15899844; IEA; IBA
- RAD51D (RAD51 paralog D): enables, IDA PMID:10871607; IBA
- BLM (BLM RecQ like helicase): enables, IDA PMID:10359700; IDA PMID:24816114; IDA PMID:25901030
- IGHMBP2 (immunoglobulin mu DNA binding protein 2): enables, IDA PMID:19158098
- RAD51B (RAD51 paralog B): enables, IDA PMID:12441335; IBA
- XRCC6 (X-ray repair cross complementing 6): enables, IDA PMID:9368068
- RFC3 (replication factor C subunit 3): enables, IDA PMID:9488738; IEA
- SMARCA4 (SWI/SNF related BAF chromatin remodeling complex subunit ATPase 4): enables, IGI PMID:8232556; IEA
- XRCC5 (X-ray repair cross complementing 5): enables, IDA PMID:9368068
- RBBP4 (RB binding protein 4, chromatin remodeling factor): contributes to, IDA PMID:14609955
- ERCC6 (ERCC excision repair 6, chromatin remodeling factor): enables, IDA PMID:12560492; IDA PMID:16107709; IMP PMID:25820262; IDA PMID:8999876
- HLTF (helicase like transcription factor): enables, IBA; IEA
- SMARCA2 (SWI/SNF related BAF chromatin remodeling complex subunit ATPase 2): enables, TAS PMID:17938176; IEA
- DHX36 (DEAH-box helicase 36): enables, IDA PMID:21586581
- RAD54L (RAD54 like): enables, IDA (directly positively regulates DNA strand exchange activity) PMID:12205100; IDA (part of double-strand break repair via homologous recombination) PMID:12205100
- SMARCA1 (SNF2 related chromatin remodeling ATPase 1): contributes to, IDA PMID:14609955
- DDX11 (DEAD/H-box helicase 11): enables, IDA PMID:10648783; IMP PMID:26089203; IDA PMID:26503245
- RAD54B (RAD54 homolog B): enables, IDA PMID:11884632; IDA (part of double-strand break repair via homologous recombination; occurs in site of double-strand break; directly positively regulates DNA strand exchange activity) PMID:16428451; IDA (part of double-strand break repair via homologous recombination; occurs in site of double-strand break) PMID:16428451
- INO80 (INO80 complex ATPase subunit): enables, IDA PMID:16298340
- BTAF1 (B-TFIID TATA-box binding protein associated factor 1): enables, IDA PMID:9488487
- CHD6 (chromodomain helicase DNA binding protein 6): enables, IDA PMID:17027977
- TTF2 (transcription termination factor 2): enables, IDA PMID:9748214; TAS PMID:9748214; IBA; IEA
- CDK7 (cyclin dependent kinase 7): enables, IDA PMID:9852112

Genes annotated directly: enables, IEA (5):
CHD8, MYO18A, RUVBL1, RUVBL2, SMARCAL1

Complexes and other annotated entities (6):
- DNA mismatch repair MutSbeta complex: enables, IDA PMID:19228687
- ACF chromatin remodeling complex: enables, IDA PMID:10655480
- MBD3/NuRD nucleosome remodeling and deacetylase complex: enables, IDA PMID:9790534
- MBD2/NuRD nucleosome remodeling and deacetylase complex: enables, IDA PMID:9790534
- INO80 chromatin remodeling complex: enables, IDA PMID:21303910
- DNA mismatch repair MutSalpha complex: enables, IDA PMID:10078208

Further genes annotated to more specific terms (97):
SMARCB1 BRIP1 DDX1 WRNIP1 DDX3X DHX9 MSH4 RSF1 MORC2 SMARCAD1 RAD17 PMS2 RECQL PMS2P1 CHTF18 DDX12P PMS2P3 CHD1L RTEL1 ATRX SMARCD1 RFC5 CHD5 MCM7 MRE11
DDX11L8 NAV2 CHD4 ASCC3 MCM9 FANCM MSH3 ZRANB3 ARID2 PMS2P2 MYD88 XRCC3 CHD1 HELLS ERCC2 RAD51C ATAD5 CHD2 CHD3 MCM5 PIF1 WAPL SMARCC2 XRCC2 RAD50
HFM1 PMS2P5 HELQ MCM4 ERCC3 DHX30 TWNK ZGRF1 SMARCD3 SMARCD2 ERCC6L WRN ARID1A UPF1 MLH1 SMARCE1 TOP2B SRCAP MCM2 MCM6 MCM8 RFC1 SETX DAXX CECR2
RECQL4 SUPV3L1 FBH1 DNA2 POLQ CHTF8 TP53 SMARCC1 SPO11 MSH5 CHD7 MCM3 RFC2 RECQL5 HELB MLH3 PMS1 RFC4 G3BP1 RAD54L2 SMARCA5 DSCC1

GO term: ATP-dependent activity, acting on DNA
Catalytic activity that acts to modify DNA, driven by ATP hydrolysis.
Identifier: GO:0008094
Synonyms: adenosinetriphosphatase (DNA-dependent); ATPase activity, acting on DNA; ATPase, acting on DNA; DNA dependent ATPase activity; DNA-dependent adenosinetriphosphatase activity; DNA-dependent ATPase activity
Parent terms: is a catalytic activity, acting on DNA; is a ATP-dependent activity
Child terms with annotated genes: DNA helicase activity (59); DNA clamp loader activity (9); DNA topoisomerase type II (double strand cut, ATP-hydrolyzing) activity (3); DNA translocase activity (5); DNA/RNA helicase activity (7); ATP-dependent DNA/DNA annealing activity (5); DNA clamp unloader activity (2); ATP-dependent protein-DNA unloader activity (1); ATP-dependent chromatin remodeler activity (35); ATP-dependent DNA damage sensor activity (21)
